# LZTS1-AS1

Organism: Homo sapiens
Source: Enrichr library lncHUB lncRNA Co-Expression
Set type: genes whose expression correlates most with the named gene across public RNA-seq samples
Resource: https://amp.pharm.mssm.edu/lnchub/

Genes (100):
ADAM20, ALMS1, ANKAR, ANKRD26, ANKRD36, ANKRD36B, ASZ1, BCL2A1, BLTP1, BORCS8-MEF2B, BTBD18, C11orf65, CAMP, CCDC144A, CCDC7, CDR1, DGKI, DIP2C-AS1, ELOA2, ELOA3BP, ELOA3DP, ESR2, FCRL3, GDAP2, GJA9,
GPR52, HMBOX1, IFNA17, IFNA21, IFNA4, IFNW1, IL40, INO80D, KCNRG, KIAA1328, KMT2C, LILRA4, LSM8, LTA, MBD5, MEF2B, MIXL1, NCF1, NFAT5, NLRP11, NOTCH2NLA, OCLM, OR1B1, OR1L4, OR1L6,
OR2AE1, OR51I2, PBOV1, PHC3, PLCZ1, POU5F2, PRDM15, PRSS37, PRSS48, PSMA8, SHPRH, SMIM18, SPATA31G1, SPDYE1, SPDYE16, SPDYE2, SPDYE2B, SPDYE5, SPIN2A, SPMIP2, SPMIP7, TAS2R13, TAS2R3, TAS2R30, TAS2R31,
TAS2R4, TCL1A, TNFRSF17, TNRC6B, UBN2, USP17L11, USP17L12, USP17L15, USP17L17, USP17L20, USP17L24, USP17L7, WDR74, ZBTB20, ZBTB37, ZNF407, ZNF460, ZNF483, ZNF571, ZNF587B, ZNF717, ZNF782, ZNF81, ZNF891, ZNF91
